Organism: Drosophila melanogaster
Source: FlyBase phenotype annotations (phenotypic class, or the anatomical structure affected)

Genes whose perturbation gives this phenotype (49):
- fkh (fork head): fkh<1> PMID:7924990
- woc (without children): woc<rgl> PMID:10993670
- Lmpt (Limpet): Lmpt<GE27535> (adult stage) PMID:18833296
- JhI-21 (Juvenile hormone Inducible-21): JhI-21<G3331> (adult stage) PMID:18833296
- Myb (Myb oncogene-like): Myb<MH107> PMID:15489525
- Tmep (Transmembrane endosomal protein): Tmep<GE25730> (adult stage) PMID:18833296
- hop (hopscotch): hop<Tum> (precursor) PMID:8479437; hop<Tum> PMID:8479437; hop<Tum> PMID:17936744; 2 more
- zfh1 (Zn finger homeodomain 1): zfh1<2> (embryonic stage) PMID:18815369
- Rap1 (Rap1 GTPase): Rap1<V12.cHa.UAS> (embryonic stage) PMID:20495554
- Dora (Dorado): Dora<A> (somatic clone) PMID:35940847
- Cyt-b5 (Cytochrome b5): Cyt-b5<k14202> PMID:21279680
- AIF (Apoptosis inducing factor): AIF<GE14994> (adult stage) PMID:18833296
- Vps33B (Vacuolar protein sorting 33B): Vps33B<5.20> PMID:27496733
- heix (heixuedian): heix<unspecified> PMID:10471707
- if (inflated): if<B2> (embryonic stage) PMID:20495554
- BicD (Bicaudal D): BicD<1> PMID:7924990
- pkdt: pkdt<5K29> PMID:15302597
- Dg (Dystroglycan): Dg<O86> (pupal stage) PMID:18093579
- Tl (Toll): Tl<10b> (larval stage) PMID:9550723
- loco (locomotion defects): loco<GE24954> (adult stage) PMID:18833296
- cact (cactus): cact<E8> (larval stage) PMID:9550723; cact<unspecified> (larval stage) PMID:9550723; cact<5> (larval stage) PMID:9550723; 1 more
- spen (split ends): spen<GE10359> (adult stage) PMID:18833296
- tub (tube): tub<2> (larval stage) PMID:9550723
- jumu (jumeau): jumu<GE27806> (adult stage) PMID:18833296
- Pvr (PDGF- and VEGF-receptor related): Pvr<c02859> PMID:11955438
- dpp (decapentaplegic): dpp<d6> (embryonic stage) PMID:18815369
- dom (domino): dom<2> PMID:11262242; dom<6> PMID:11262242; dom<k08108>; 3 more
- Ocrl (Oculocerebrorenal syndrome of Lowe): Ocrl<Δ3> (increased number, third instar larval stage) PMID:29028801
- splo: splo<3A8> (increased number) PMID:15302597
- PDZ-GEF (PDZ domain-containing guanine nucleotide exchange factor): PDZ-GEF<Δ1> (embryonic stage) PMID:20495554
- gcm (glial cells missing): gcm<34> PMID:9356176; gcm<N7-4> PMID:9356176
- ecd (ecdysoneless): ecd<1> PMID:11846478
- Cbl (Cbl proto-oncogene): Cbl<KG03080> (third instar larval stage) PMID:28993397
- shg (shotgun): shg<GE13814> (adult stage) PMID:18833296
- PPO1 (Prophenoloxidase 1): PPO1<Bc> PMID:7568155; PPO1<Bc>
- Graf (GTPase regulator associated with FAK): Graf<1> (increased number, third instar larval stage) PMID:28993397
- ush (u-shaped): ush<VX22> (larval stage) PMID:17936744
- E(bx) (Enhancer of bithorax): E(bx)<Nurf301-2> (increased number) PMID:12502740; E(bx)<Nurf301-4> (increased number) PMID:12502740
- CG12744 (uncharacterized protein): CG12744<GE13306> (adult stage) PMID:18833296
- Pcl (Polycomblike): Pcl<GE15295> (adult stage) PMID:18833296
- Vps16B (Vacuolar protein sorting 16B): Vps16B<1> PMID:21282466
- coro (Coronin): coro<GE15547> (adult stage) PMID:18833296
- Rab6 (Rab6): Rab6<GE13031> (adult stage) PMID:18833296
- Raf (Raf oncogene): Raf<11> PMID:11919715
- RhoL (Rho-like): RhoL<10-161> (embryonic stage) PMID:20495554; RhoL<XA12> (embryonic stage) PMID:20495554
- Rab14 (Rab14): Rab14<null> (adult stage) PMID:24119134
- l(3)mbn (lethal (3) malignant blood neoplasm): l(3)mbn<unspecified> (ectopic) PMID:12598653
- gbb (glass bottom boat): gbb<4> (pupal stage) PMID:18093579
- ytr (yantar): ytr<5E24> PMID:15302597; ytr<5E24> (increased number) PMID:15302597; ytr<k13108>; 3 more

Further genes annotated to more specific terms (145):
Toll-9 l(2)mbn l(3)hem Syt1 R705.1 snRNA:U6atac Gyc76C Catsup Ras85D Rho1 Lime Bx eater shn Trx2 DnaJ-1 Swip-1 tkv Qsox1 Mlf corto Zir l(3)L5541 l(2)s4831 egh
Tsp68C CG32066 Med asrij Su(H)::Mmus\Rbpj GlcAT-P Vps35 Fkbp59 rictor btl Mad Fpps Elp3 pic l(2)k12701 Dronc Ser skd N for l(2)k07237 srp upd1 ced-6 prtp
repo Bfc whd NimB4 scrib l(2)k06019 mrva H l(2)k04308 Cdc42 Drice Sumo stg U2af38 Nrg kay wash TM9SF4 pnr Itgbn lab CtBP crq step put
Pvf2 dlg1 Aldh-III MED1 mxc C1GalTA Stat92E krz NimC4 nAChRalpha6 Rac2 sl trol atos brk Zfrp8 Pcf11 sn l(2)k03201 kni Sin3A Abi heca osp ClC-b
twr sdt cher LanB1 PPO2 Hand ft Pez pall Iswi Rab11 Ttd14 Atg1 Nup154 scw Galphaf l(2)k08601 neur sim spag hrg ebi lz l(3)04069b NimB5
et dome rswl shrb S Sec61alpha Rab7 Sin1 chb brm NimB1 Rab5 RpS21 bnl drpr dl PIP4K mtm Su(H) Bsg

Phenotype: hemocyte
Blood cell of the circulatory system that is involved in the cellular immune response. It expresses Hemese, a pan-hemocyte marker (Tattikota et al., 2020).
Identifier: FBbt:00005063
Synonyms: haemocyte
Parent terms: is a somatic cell; part of circulatory system
Child terms with annotated genes: embryonic/larval hemocyte (174); lymph gland derived hemocyte (2); plasmatocyte (69); crystal cell (86); sessile hemocyte (2); circulating hemocyte (1)
